Organism: Mus musculus
Source: TransmiR v3, literature

Activated microRNAs (1):
- mmu-mir-206: PMID 26333362

Transcription factor: Yap1 (yes-associated protein 1)
